Inclusion body myopathy 3
Homo sapiens, Enrichr library Rare Diseases AutoRIF ARCHS4 Predictions

Set type: genes associated with a disease
Resource: https://amp.pharm.mssm.edu/geneshot/

Genes (200):
USP24, KTN1, JPH1, FHL3, MYF6, OBSCN, NFE2L1, JPH2, MYOZ1, DDB1, PTPN11, EIF3A, HNRNPA1, CKAP5, DUSP13B, HSPA9, EIF4G1, COX6A2, CAND2, TMOD4, LMNB1, FITM1, CMYA5, AFG3L2, SLN,
PACSIN3, USP13, KDM1A, CAPRIN1, RPL3L, CEP85, ART1, TNNC2, LRRC14B, TXLNB, UBFD1, DDI2, RBM12, G3BP1, AMPD1, LMOD2, PFKFB1, PPP1R3A, CLCN1, XPOT, SH3BGR, TNNC1, NAA50, SMARCC1, PABPC4,
KLHL41, PERM1, COQ8A, YBX3, PGM1, ANKRD23, MYBPC2, SNRNP200, BTBD1, FUBP3, NDUFS1, PPP1R3C, LRPPRC, ACTN3, RPL7P3, SERBP1, TNNT3, TM9SF3, HNRNPK, MYOZ3, ASB10, DHRS7C, NT5C1A, SRSF1, SMTNL1,
SFPQ, ASB2, CCDC47, VGLL2, PEBP4, CNOT1, INCENP, ZFP91, SMTNL2, KLHL38, ARHGAP11A, TNNT1, MYL1, NUP205, CASQ1, MYBPC1, GOT2, MYLK2, RAD23B, IPO7, ECPAS, KCNJ12, ANK1, ETF1, CORO6,
CHD4, NCAPG2, NEB, TMEM52, NOP9, ATP2A1, YBX1, EIF4G2, PFKM, ALPK3, HNRNPD, DCAF6, TNPO1, HUWE1, KLHL40, MB, MLEC, MCM4, NASP, MYPN, TRDN, XPO1, ENO3, FYCO1, SYNCRIP,
TNNI2, APOBEC2, UCP3, PHKA1, MYO18A, FXR1, NRAP, MYH1, RP11-766F14.2, GTF2I, PRPF8, TFDP1, UBQLN1, SAFB, MFN2, ADSS1, ABRA, RCC2, TAF15, HNRNPA3, TPM2, XPO7, FBP2, CA3, NONO,
STAC3, SCN4A, LRRC39, HNRNPU, EIF3B, LMNB2, C10orf71, HJV, TMEM38A, XIRP2, KPNB1, PROB1, NUCLEOLIN, PRKDC, IPO5, CKM, MYADML2, DHX9, ATP2A2, CANX, PGAM2, SSRP1, HNRNPM, SYPL2, NUP153,
LRRC20, UBE3C, TCAP, MYOT, AGL, CACNA1S, LSM14A, RYR1, PDLIM3, SGCA, PPDPFL, HSPD1, TRIM54, CACNG1, SEMA6C, PARP1, ACTA1, G3BP2, PYGM, ILF3, YIPF7, KIF13A, KIFC1, PRKAG3, SMCO1
